Organism: Mus musculus
Source: Gene Ontology annotations
Aspect: biological process
Evidence codes: IEA electronic annotation; IGI genetic interaction; IMP mutant phenotype; ISO sequence orthology

Genes annotated directly (11):
- Agt (angiotensinogen): acts upstream of or within, IMP (occurs in renal pelvis) PMID:9788961
- Dlg1 (discs large MAGUK scaffold protein 1): acts upstream of or within, IMP (occurs in ureter) PMID:17172448
- Drd1 (dopamine receptor D1): acts upstream of or within, IGI with Drd2 (occurs in intestine smooth muscle) PMID:15272078
- Drd2 (dopamine receptor D2): acts upstream of or within, IGI with Drd1 (occurs in intestine smooth muscle) PMID:15272078; IMP (occurs in colon) PMID:16525059
- Gdnf (glial cell line derived neurotrophic factor): acts upstream of or within, IMP (occurs in gut) PMID:11774071 | involved in, IMP PMID:8657307
- Neurog1 (neurogenin 1): involved in, IEA; ISO
- Npy1r (neuropeptide Y receptor Y1): involved in, ISO
- P2rx2 (purinergic receptor P2X, ligand-gated ion channel, 2): acts upstream of or within, IMP (occurs in alimentary system) PMID:12937291; IMP (occurs in small intestine) PMID:12937291
- P2rx3 (purinergic receptor P2X, ligand-gated ion channel, 3): acts upstream of or within, IMP (occurs in alimentary system) PMID:12813150; IMP (occurs in small intestine) PMID:12813150
- Sstr2 (somatostatin receptor 2): involved in, ISO
- Tifab (TRAF-interacting protein with forkhead-associated domain, family member B): involved in, IEA; ISO

Further genes annotated to more specific terms (2):
Trpa1, Tshz3

GO term: peristalsis
A wavelike sequence of involuntary muscular contraction and relaxation that passes along a tubelike structure, such as the intestine, impelling the contents onwards.
Identifier: GO:0030432
Parent terms: is a phasic smooth muscle contraction
Child terms with annotated genes: ureteric peristalsis (2)
